# Regulation of Humoral Immune Response (GO:0002920)

Organism: Homo sapiens
Source: Enrichr library GO Biological Process 2026
Set type: genes annotated to a Gene Ontology biological process
Resource: http://www.geneontology.org/

Genes (16):
- C1QBP (complement C1q binding protein)
- C3 (complement C3)
- CCR7 (C-C motif chemokine receptor 7)
- CD55 (CD55 molecule (Cromer blood group))
- CD59 (CD59 molecule (CD59 blood group))
- CD5L (CD5 molecule like)
- CFH (complement factor H)
- CR1L (complement C3b/C4b receptor 1 like)
- CXCL13 (C-X-C motif chemokine ligand 13)
- FCGR2B (Fc gamma receptor IIb)
- GATA6 (GATA binding protein 6)
- PHB2 (prohibitin 2)
- SPNS2 (SPNS lysolipid transporter 2, sphingosine-1-phosphate)
- SUSD4 (sushi domain containing 4)
- ZP3 (zona pellucida glycoprotein 3)
- ZP4 (zona pellucida glycoprotein 4)
